Organism: Xenopus tropicalis
Source: Alliance of Genome Resources disease annotations
Evidence codes: IEA electronic annotation

Associated genes (1):
- gata1 (GATA binding protein 1): implicated via orthology, IEA based on GATA1 (Hsa)

Disease: transient myeloproliferative syndrome
A myeloproliferative neoplasm characterized by leukocytosis in newborns with Down syndrome.
Identifier: DOID:0060888
Synonyms: MST; TAM; transient abnormal myelopoiesis; transient leukemia; transient leukemia of Down syndrome; transient myeloproliferative disease
Parent terms: is a Down syndrome; is a myeloproliferative neoplasm; is a Leukemoid Reaction
